Organism: Danio rerio
Source: Alliance of Genome Resources curated wild-type expression
Aspect: zebrafish anatomy

Genes expressed here (11):
- urp1 (urotensin-related peptide 1): (Hatching:Long-pec, RNA in situ) PMID:25781313
- vim (vimentin): (Adult, immunohistochemistry) PMID:9860133
- calca (calcitonin related polypeptide alpha): (Larval:Days 7-13, immunohistochemistry) PMID:18393294
- pkd2l1 (polycystic kidney disease 2-like 1): (Hatching:Long-pec, RNA in situ) PMID:25781313
- sst1.1 (somatostatin 1, tandem duplicate 1): (Hatching:Long-pec, RNA in situ) PMID:25781313
- ncam1a (neural cell adhesion molecule 1a): (Pharyngula:Prim-25, immunohistochemistry) PMID:21890892
- isl1a (ISL LIM homeobox 1a): (Pharyngula:Prim-25, RNA in situ) PMID:19244509; (Hatching:Long-pec, RNA in situ) PMID:29945667; 3 more
- pcsk1nl (proprotein convertase subtilisin/kexin type 1 inhibitor, like): (Larval:Day 5, RNA in situ) PMID:18948394; (Larval:Protruding-mouth, RNA in situ) PMID:18948394
- ncam1b (neural cell adhesion molecule 1b): (Pharyngula:Prim-25, immunohistochemistry) PMID:21890892
- tubb5 (tubulin, beta 5): (Larval:Protruding-mouth, RNA in situ) PMID:24089481
- mpz (myelin protein zero): (Adult, immunohistochemistry) PMID:21452240

Structure: cranial nerve X
Cranial nerve that innervates gill muscles.  Sometimes called a branchiomeric nerve because it innervates derivatives of the branchial arches.  This nerve contains sensory axons that carry both somatic and visceral sensory information as well as motor axons from branchiomotor neurons. The root is typically found at either rhombomere 7 or rhombomere 8.
Identifier: ZFA:0000453
Synonyms: CN-X; vagal nerve; vagus nerve
Parent terms: is a cranial nerve; part of gustatory system
